Compound: PD228316
Species: Homo sapiens
Database: Probes & Drugs

Targets (4):
- NPC1 (NPC intracellular cholesterol transporter 1): biochemical pActivity 5.5
- RORC (RAR related orphan receptor C): biochemical pActivity 4.8
- FBXO3 (F-box protein 3): biochemical pActivity 4.55
- RAB9A (RAB9A, member RAS oncogene family): biochemical pActivity 5.5
